neural crest cell migration (GO:0001755)
Mus musculus, miEAA, GO Annotations indirect mature

microRNAs (130):
- mmu-miR-804
- mmu-miR-338-5p
- mmu-miR-340-5p
- mmu-miR-3473c
- mmu-miR-876-5p
- mmu-miR-144-3p
- mmu-miR-27b-3p
- mmu-miR-216b-5p
- mmu-miR-466p-5p
- mmu-miR-128-3p
- mmu-miR-1a-3p
- mmu-miR-326-3p
- mmu-miR-141-3p
- mmu-miR-410-3p
- mmu-miR-743b-3p
- mmu-miR-5135
- mmu-miR-568
- mmu-miR-297a-5p
- mmu-miR-344e-3p
- mmu-miR-139-5p
- mmu-miR-146a-3p
- mmu-miR-107-3p
- mmu-miR-599
- mmu-miR-142a-3p
- mmu-miR-26a-5p
- mmu-miR-297b-5p
- mmu-miR-1199-5p
- mmu-miR-200c-3p
- mmu-miR-324-5p
- mmu-miR-344d-3p
- mmu-miR-377-3p
- mmu-miR-759
- mmu-miR-200b-3p
- mmu-miR-692
- mmu-miR-466h-3p
- mmu-miR-192-5p
- mmu-miR-7a-5p
- mmu-miR-452-3p
- mmu-miR-15a-5p
- mmu-miR-764-5p
- mmu-miR-743a-3p
- mmu-miR-126a-5p
- mmu-miR-149-5p
- mmu-miR-31-5p
- mmu-miR-669a-3-3p
- mmu-miR-101a-3p
- mmu-miR-466n-5p
- mmu-miR-546
- mmu-miR-27a-3p
- mmu-miR-9-5p
- mmu-miR-5123
- mmu-miR-694
- mmu-miR-3092-3p
- mmu-miR-511-3p
- mmu-miR-295-5p
- mmu-miR-215-5p
- mmu-miR-449b
- mmu-miR-324-3p
- mmu-miR-449a-5p
- mmu-miR-3104-3p
- mmu-miR-875-3p
- mmu-miR-30e-5p
- mmu-miR-206-3p
- mmu-miR-34c-5p
- mmu-let-7b-5p
- mmu-miR-1198-5p
- mmu-miR-297c-5p
- mmu-miR-466j
- mmu-miR-342-3p
- mmu-miR-5101
- mmu-miR-291a-3p
- mmu-miR-3078-5p
- mmu-miR-380-3p
- mmu-miR-466k
- mmu-miR-182-5p
- mmu-miR-541-5p
- mmu-miR-190a-5p
- mmu-miR-19b-3p
- mmu-miR-20b-5p
- mmu-miR-362-5p
- mmu-miR-125b-5p
- mmu-miR-1912-3p
- mmu-miR-675-3p
- mmu-miR-1946b
- mmu-miR-3082-5p
- mmu-miR-666-5p
- mmu-miR-210-3p
- mmu-miR-466l-5p
- mmu-miR-101b-3p
- mmu-miR-1946a
- mmu-miR-208a-5p
- mmu-miR-703
- mmu-miR-466e-5p
- mmu-miR-129-5p
- mmu-miR-136-5p
- mmu-miR-429-3p
- mmu-miR-7b-5p
- mmu-miR-709
- mmu-miR-466i-5p
- mmu-miR-449c-5p
- mmu-miR-181a-5p
- mmu-miR-742-3p
- mmu-miR-344g-5p
- mmu-miR-1970
- mmu-miR-34a-5p
- mmu-miR-669m-5p
- mmu-miR-425-5p
- mmu-miR-24-3p
- mmu-miR-466d-5p
- mmu-miR-301b-3p
- mmu-miR-199a-5p
- mmu-miR-183-5p
- mmu-miR-466h-5p
- mmu-miR-1195
- mmu-miR-669o-3p
- mmu-miR-466m-5p
- mmu-miR-3089-5p
- mmu-miR-17-5p
- mmu-miR-1187
- mmu-miR-106a-5p
- mmu-miR-200a-3p
- mmu-miR-466a-5p
- mmu-miR-294-5p
- mmu-miR-34b-5p
- mmu-miR-665-3p
- mmu-miR-669a-3p
- mmu-miR-3095-5p
- mmu-miR-343
- mmu-miR-17-3p
- mmu-miR-124-3p
